Gene list: CONOTRUNCAL HEART DEFECTS (MATERNAL EFFECTS)
Species: Homo sapiens
Database: Enrichr library GWAS Catalog 2025
Set type: genes mapped to variants associated with a trait
Resource: https://www.ebi.ac.uk/gwas

Genes (9):
- CTSG (cathepsin G)
- FOXP2 (forkhead box P2)
- GTF2H4 (general transcription factor IIH subunit 4)
- IQCJ (IQ motif containing J)
- KLHL29 (kelch like family member 29)
- SCHIP1 (schwannomin interacting protein 1)
- SLC38A3 (solute carrier family 38 member 3)
- VARS2 (valyl-tRNA synthetase 2, mitochondrial)
- ZNF343 (zinc finger protein 343)
